# Cholesteryl Ester Storage Disease

Organism: Homo sapiens
Source: SMPDB, Enrichment Map gene sets

Genes (21):
IDI1 LSS EBP ACAT2 TM7SF2 MVD SOAT1 DHCR24 FDPS FDFT1 NSDHL SC5D LIPA HMGCR PMVK SQLE CYP51A1 GGPS1 MVK MSMO1 HSD17B7

Identifier: SMP0000508
